Organism: Mus musculus
Source: miEAA, miRBase Seed family mature

microRNAs (1):
- mmu-miR-669h-5p

microRNA set: UGCAUGG
